# positive regulation of endoplasmic reticulum stress-induced intrinsic apoptotic signaling pathway

Organism: Mus musculus
Source: Gene Ontology annotations
Aspect: biological process
Evidence codes: IBA biological aspect of ancestor; IDA direct assay; IEA electronic annotation; IGI genetic interaction; IMP mutant phenotype; ISO sequence orthology

Any process that activates or increases the frequency, rate or extent of an endoplasmic reticulum stress-induced intrinsic apoptotic signaling pathway.

Genes annotated directly (10):
- Bok (BCL2-related ovarian killer): involved in, IMP PMID:26015568; IDA PMID:26949185
- Ddit3 (DNA-damage inducible transcript 3): involved in, IEA; ISO
- Eif2ak3 (eukaryotic translation initiation factor 2 alpha kinase 3): acts upstream of or within, IGI with Grina PMID:22240901
- Nck1 (non-catalytic region of tyrosine kinase adaptor protein 1): involved in, IGI with Nck2 PMID:16835242; IBA; IEA; ISO
- Nck2 (non-catalytic region of tyrosine kinase adaptor protein 2): involved in, IGI with Nck1 PMID:16835242; IBA; IEA
- Ptpn2 (protein tyrosine phosphatase, non-receptor type 2): involved in, IMP (occurs in pancreas) PMID:21216966
- Rnf183 (ring finger protein 183): involved in, IBA; IEA; ISO
- Serinc3 (serine incorporator 3): acts upstream of or within, IDA PMID:12486168
- Sirt1 (sirtuin 1): involved in, IMP PMID:20955178
- Spop (speckle-type BTB/POZ protein): acts upstream of or within, IGI with Pdx1 (positively regulates intrinsic apoptotic signaling pathway in response to endoplasmic reticulum stress) PMID:20811152

Identifier: GO:1902237
Synonyms: positive regulation of apoptosis in response to ER stress; positive regulation of apoptosis triggered by ER stress; positive regulation of endoplasmic reticulum stress-induced apoptosis; positive regulation of ER stress-induced apoptosis; positive regulation of intrinsic apoptotic signaling pathway in response to endoplasmic reticulum stress; positive regulation of intrinsic apoptotic signaling pathway induced by endoplasmic reticulum stress
Parent terms: is a regulation of endoplasmic reticulum stress-induced intrinsic apoptotic signaling pathway; is a positive regulation of response to endoplasmic reticulum stress; is a positive regulation of intrinsic apoptotic signaling pathway
Regulates: positively regulates intrinsic apoptotic signaling pathway in response to endoplasmic reticulum stress
